Organism: Mus musculus
Source: Gene Ontology annotations
Aspect: molecular function
Evidence codes: IBA biological aspect of ancestor; IEA electronic annotation; IMP mutant phenotype; ISO sequence orthology; ISS sequence or structural similarity

Genes annotated directly (2):
- Il2ra: contributes to, ISO | enables, IMP (occurs in T cell) PMID:7584142; IEA; ISO
- Il2rb: contributes to, ISO | enables, ISO; ISS; IBA; IEA

GO term: interleukin-2 receptor activity
Combining with interleukin-2 and transmitting the signal from one side of the membrane to the other to initiate a change in cell activity.
Identifier: GO:0004911
Synonyms: IL-2 receptor activity; IL-2R
Parent terms: is a cytokine receptor activity
